Organism: Danio rerio
Source: Gene Ontology annotations
Aspect: molecular function
Evidence codes: IBA biological aspect of ancestor

Genes annotated directly (1):
- vasna (vasorin a): enables, IBA

GO term: Roundabout binding
Binding to Roundabout (ROBO) receptor, a transmembrane receptor.
Identifier: GO:0048495
Parent terms: is a signaling receptor binding
